# membrane biogenesis

Organism: Sus scrofa
Source: Gene Ontology annotations
Aspect: biological process
Evidence codes: IEA electronic annotation

A cellular process that results in the biosynthesis of constituent macromolecules, assembly, and arrangement of constituent parts of a membrane.

Genes annotated directly (1):
- CLIP3 (CAP-Gly domain containing linker protein 3): involved in, IEA

Further genes annotated to more specific terms (37):
ANK3 ANKLE2 BANF1 CAV1 CAV2 CAV3 CDH2 CHMP1A CHMP2A CHMP2B CHMP4A CHMP4B CHMP5 CHMP6 DMKN EMP2 FLOT1 HDAC3 IQGAP1 LEMD2 LRCH4 LRP4 MAFB NLGN1 NLGN3
PACSIN2 PEX16 REEP3 REEP4 RFTN1 SPAST SPTBN1 STX2 STX4 TLCD1 TLCD2 UGCG

Identifier: GO:0044091
Parent terms: is a cellular component biogenesis
Child terms with annotated genes: peroxisome membrane biogenesis (1); membrane assembly (36)
